ZNF264 (Homo sapiens): relations recorded in curated interaction databases

ZNF264 interacts with CBX5 (IntAct/BioGRID) [PMID 20562864]; CCDC136 (BioGRID) [PMID 32296183]; CENPB (IntAct/BioGRID) [PMID 28514442, 33961781]; CEP70 (IntAct/BioGRID) [PMID 32296183]; CUL3 (BioGRID) [PMID 35563538]; DVL3 (IntAct/BioGRID) [PMID 25416956, 32296183]; ELAVL1 (BioGRID) [PMID 19322201]; ERBIN (IntAct/BioGRID) [PMID 28514442, 33961781]; GOLGA6L9 (IntAct/BioGRID) [PMID 32296183]; GOPC (IntAct/BioGRID) [PMID 28514442, 33961781]; HNF4A (BIND) [PMID 14988562]; IPO8 (IntAct/BioGRID) [PMID 32296183]; KRTAP10-1 (IntAct/BioGRID) [PMID 25416956, 31515488]; KRTAP10-3 (BioGRID) [PMID 25416956]; KRTAP10-5 (BioGRID) [PMID 25416956]; KRTAP10-6 (IntAct/BioGRID) [PMID 32296183]; KRTAP10-7 (IntAct/BioGRID) [PMID 32296183]; KRTAP10-8 (IntAct/BioGRID) [PMID 32296183]; KRTAP10-9 (BioGRID) [PMID 25416956]; KRTAP2-3 (BioGRID) [PMID 32296183]; KRTAP2-4 (IntAct/BioGRID) [PMID 32296183]; LRP2 (IntAct/BioGRID) [PMID 28514442, 33961781]; MCC (IntAct/BioGRID) [PMID 32296183]; MDFI (IntAct/BioGRID) [PMID 25416956, 32296183]; NDEL1 (BioGRID) [PMID 25416956].
ZNF264 interacts with PICK1 (IntAct/BioGRID) [PMID 32296183]; RBM22 (IntAct/BioGRID) [PMID 28514442]; SORL1 (IntAct/BioGRID) [PMID 28514442, 33961781]; STRN4 (IntAct/BioGRID) [PMID 28514442]; TRIM24 (IntAct/BioGRID) [PMID 28514442, 33961781]; TRIM25 (BioGRID) [PMID 29117863]; TRIM28 (IntAct/BioGRID) [PMID 28514442, 33961781]; TRIM39 (IntAct/BioGRID) [PMID 28514442, 33961781]; TRIM41 (IntAct/BioGRID) [PMID 25416956, 28514442, 32296183, 33961781]; VIRMA (BioGRID) [PMID 29507755]; ZNF175 (IntAct/BioGRID) [PMID 25416956, 32296183]; ZNF460 (IntAct/BioGRID) [PMID 28514442, 33961781]; ZNF526 (IntAct/BioGRID) [PMID 32296183]; ZNF805 (IntAct/BioGRID) [PMID 28514442, 33961781]; ZYG11A (IntAct/BioGRID) [PMID 28514442, 33961781].